Organism: Homo sapiens
Source: Harmonizome dataset Allen Brain Atlas Adult Human Brain Tissue Gene Expression Profiles
Set type: tissue
Association: gene-tissue associations by differential expression of gene across tissues
Measurement: gene expression by microarray

High expression (27):
- SH2D1B (SH2 domain containing 1B)
- CSN1S1 (casein alpha s1)
- TMT1B (thiol methyltransferase 1B)
- VPS13D (vacuolar protein sorting 13 homolog D)
- MYO5BP2 (myosin VB pseudogene 2)
- DNAJB14 (DnaJ heat shock protein family (Hsp40) member B14)
- LAIR2 (leukocyte associated immunoglobulin like receptor 2)
- ENSAP3 (endosulfine alpha pseudogene 3)
- SCN10A (sodium voltage-gated channel alpha subunit 10)
- HLF (HLF transcription factor, PAR bZIP family member)
- OR52K2 (olfactory receptor family 52 subfamily K member 2)
- SEC16B (SEC16 homolog B, endoplasmic reticulum export factor)
- IER5 (immediate early response 5)
- ETV5 (ETS variant transcription factor 5)
- LINC00545 (long intergenic non-protein coding RNA 545)
- HAUS7 (HAUS augmin like complex subunit 7)
- LOC643997
- TRIM23 (tripartite motif containing 23)
- CBX7 (chromobox 7)
- GPR20 (G protein-coupled receptor 20)
- SMURF1 (SMAD specific E3 ubiquitin protein ligase 1)
- TNFRSF14 (TNF receptor superfamily member 14)
- CLDN22 (claudin 22)
- SSU72P1 (SSU72 pseudogene 1)
- ARPC3P3 (actin related protein 2/3 complex subunit 3 pseudogene 3)
- DPY19L1 (dpy-19 like C-mannosyltransferase 1)
- ACTN3 (actinin alpha 3)

Low expression (136):
INTS12, H2AC4, MAGEA5P, LOC401913, OR52N4, ZNF45, TASL, PYM1, ECE2, POGLUT3, APOBEC3D, OBSCN, LINC02078, RGS8, HCK, AOAH, TULP2, H2BC3, CCNP, RTP2, LILRA4, SF3B4, RP1L1, ITGAX, FCHSD2,
BATF, BANF1, H2AC11, H2BC6, POU4F1, CCDC196, RBL1, H2BC13, RAB20, ZFP62, XRN2, CXCL8, CCL14, GALNT8, TCF19, RD3, MINPP1, LRRC37A6P, LOC340085, IKZF1, CBX8, SERPINE1, GABRR1, RPRD2, ADPRH,
SPINK6, MS4A6E, POU2F2, SCIMP, CHUK, HELLS, H2BC11, VGLL2, VRTN, ZXDB, UBE2J1, DEFB128, H2AC13, H2BC15, PKNOX1, C19orf44, CNOT1, PATL2, H2BC14, NXF5, CEP162, H2BC7, H2BC26, CSF2RB, H2BC17,
MOB3A, NUSAP1, LINC00921, CD48, TNK1, LRRC3, ZBTB42, SNX12, MIA, HDAC2, RNU12-2P, STEEP1, TLR6, SHC1, GNLY, SLC50A1, H2AC16, H2AC17, TIGD4, EOMES, CCNA2, AKR1B10, NUP43, DCAF17, TMEM213,
UGT2B15, PRMT6, TMEM43, SFRP5, EIF4EBP1, NR0B2, ELOB, GABRQ, LOC730183, IRF2BPL, SLC39A1, LIX1L, PLD4, CHPF, LRRC46, H2BC10, FCGR3B, PHKA1, DISP1, CCDC15, PDCD4-AS1, AUTS2, GSTCD, ELAC1, H2BC9,
PSG7, ACSM5, FGL2, BIN2, ZNF229, ZCCHC9, CLEC9A, ZC3H3, ZNF112, METTL18, HTR1D

Gene set: paracentral lobule, anterior part, left, inferior bank of gyrus
